Organism: Homo sapiens
Source: miEAA, GO Annotations indirect mature

microRNAs (24):
hsa-miR-204-5p hsa-miR-16-5p hsa-miR-15a-5p hsa-miR-130a-3p hsa-miR-15b-5p hsa-miR-29b-3p hsa-miR-21-5p hsa-miR-125b-5p hsa-miR-409-3p hsa-miR-19a-3p hsa-miR-877-3p hsa-miR-24-3p hsa-miR-106a-5p hsa-miR-17-5p hsa-miR-27a-3p hsa-miR-203a-3p hsa-miR-143-3p hsa-miR-125a-5p hsa-miR-187-3p hsa-miR-887-3p hsa-miR-452-5p hsa-miR-26b-5p hsa-miR-34a-5p hsa-miR-181a-5p

microRNA set: positive regulation of calcidiol 1-monooxygenase activity (GO:0060559)
